GO term: establishment of endothelial barrier
Species: Bos taurus
Database: Gene Ontology annotations
Description: The establishment of a barrier between endothelial cell layers, such as those in the brain, lung or intestine, to exert specific and selective control over the passage of water and solutes, thus allowing formation and maintenance of compartments that differ in fluid and solute composition.
Identifier: GO:0061028
Parent terms: is a endothelial cell development
Child terms with annotated genes: establishment of endothelial blood-brain barrier (1); establishment of endothelial intestinal barrier (4)
Aspect: biological process
Evidence codes: IBA biological aspect of ancestor; IEA electronic annotation; ISS sequence or structural similarity

Genes annotated directly (5):
- PDE2A (phosphodiesterase 2A): involved in, ISS
- PPP1R16B (protein phosphatase 1 regulatory subunit 16B): involved in, IBA; IEA
- RAP1A (RAP1A, member of RAS oncogene family): involved in, ISS; IEA
- RAP1B (RAP1B, member of RAS oncogene family): involved in, ISS; IEA
- RAPGEF2 (Rap guanine nucleotide exchange factor 2): involved in, ISS

Genes annotated directly: involved in, IEA (7):
- PECAM1 (platelet and endothelial cell adhesion molecule 1)
- HPSE (heparanase)
- CUL3 (cullin 3)
- KCTD10 (potassium channel tetramerization domain containing 10)
- F2RL1 (F2R like trypsin receptor 1)
- MSN (moesin)
- DSP (desmoplakin)

Further genes annotated to more specific terms (5):
CLDN3 F11R RAP2C TJP2 TJP3
